Organism: Mus musculus
Source: miEAA, miRWalk GO mature

microRNAs (2):
mmu-miR-324-3p, mmu-miR-7b-5p

microRNA set: GO0004889 acetylcholine activated cation selective channel activity
